positive regulation of B cell proliferation
Xenopus tropicalis, Gene Ontology annotations

Any process that activates or increases the rate or extent of B cell proliferation.

Identifier: GO:0030890
Synonyms: positive regulation of B lymphocyte proliferation; positive regulation of B-cell proliferation; positive regulation of B-lymphocyte proliferation; up regulation of B cell proliferation; up-regulation of B cell proliferation; upregulation of B cell proliferation
Parent terms: is a regulation of B cell proliferation; is a positive regulation of lymphocyte proliferation; is a positive regulation of B cell activation
Regulates: positively regulates B cell proliferation
Aspect: biological process
Evidence codes: IBA biological aspect of ancestor

Genes annotated directly (3):
- gpr183.2 (G protein-coupled receptor 183, gene 2): involved in, IBA
- sash3 (SAM and SH3 domain containing 3): involved in, IBA
- tnfsf13 (TNF superfamily member 13): involved in, IBA
